mitochondrial FAD transmembrane transport
Canis lupus familiaris, Gene Ontology annotations

The process in which FAD is transported across a mitochondrial membrane, into or out of the mitochondrion.

Identifier: GO:1990548
Parent terms: is a FAD transmembrane transport
Aspect: biological process
Evidence codes: IEA electronic annotation

Genes annotated directly (1):
- SLC25A32 (solute carrier family 25 member 32): involved in, IEA
